Organism: Homo sapiens
Source: KEA3, mentha library
Content: binding partners from mentha

Interacting proteins (23):
MALT1, ELAVL1, MAP2K1, ALOX12, RASSF8, FOS, UBE2E1, STK40, TRIB2, JUNB, PECR, ISCA1, MORC3, STK17B, FOSL2, PCDH1, MAP2K4, BECN1, LLGL1, SLAIN2, DET1, COP1, HNRNPA1L2

Kinase: TRIB1 (tribbles pseudokinase 1)
